# acid-amino acid ligase activity

Organism: Xenopus tropicalis
Source: Gene Ontology annotations
Aspect: molecular function
Evidence codes: IBA biological aspect of ancestor; IEA electronic annotation

Catalysis of the ligation of an acid to an amino acid via a carbon-nitrogen bond, with the concomitant hydrolysis of the diphosphate bond in ATP or a similar triphosphate.

Genes annotated directly (2):
- fpgs (folylpolyglutamate synthase): enables, IEA
- ghdc (GH3 domain containing): enables, IBA

Further genes annotated to more specific terms (32):
carns1, gclc, gss, LOC100489248, LOC100490189, LOC100493511, LOC100496251, LOC101730880, LOC101730911, LOC101734221, LOC105946870, LOC105947023, LOC116408257, LOC116409496, LOC116409788, LOC116410516, LOC116411000, paics, ppcs, tpgs1, ttl, ttll1, ttll10, ttll11, ttll13,
ttll2, ttll3, ttll4, ttll5, ttll7, ttll9, XB5950141

Identifier: GO:0016881
Synonyms: peptide synthase activity
Parent terms: is a ligase activity, forming carbon-nitrogen bonds
Child terms with annotated genes: tetrahydrofolylpolyglutamate synthase activity (1); glutamate-cysteine ligase activity (1); glutathione synthase activity (1); phosphopantothenate--cysteine ligase activity (1); phosphoribosylaminoimidazolesuccinocarboxamide synthase activity (1); tubulin-tyrosine ligase activity (1); carnosine synthase activity (1); protein-glycine ligase activity (17); protein-glutamic acid ligase activity (9)
